Organism: Bos taurus
Source: Gene Ontology annotations
Aspect: molecular function
Evidence codes: IBA biological aspect of ancestor; IEA electronic annotation; ISS sequence or structural similarity

Genes annotated directly (2):
- AMH (anti-Mullerian hormone): enables, IBA
- TGFB2: enables, IEA; ISS

Genes annotated directly: enables, IEA (8):
- LEFTY1 (left-right determination factor 1)
- LEFTY2 (left-right determination factor 2)
- RASL11B (RAS like family 11 member B)
- SMAD2 (SMAD family member 2)
- SMAD3 (SMAD family member 3)
- TGFB1
- TGFB3
- TGFBRAP1

Further genes annotated to more specific terms (4):
TGFBR3, SMAD7, LRG1, ENG

GO term: transforming growth factor beta receptor binding
Binding to a transforming growth factor beta receptor.
Identifier: GO:0005160
Synonyms: TGF-beta receptor binding; TGFbeta receptor binding
Parent terms: is a cytokine receptor binding
Child terms with annotated genes: type II transforming growth factor beta receptor binding (6); type I transforming growth factor beta receptor binding (5); type III transforming growth factor beta receptor binding (2)
